Organism: Danio rerio
Source: Alliance of Genome Resources disease annotations
Evidence codes: IEA electronic annotation

Associated genes (1):
- lmx1a (LIM homeobox transcription factor 1, alpha): implicated via orthology, IEA based on LMX1A (Hsa)

Disease: autosomal dominant nonsyndromic deafness 7
An autosomal dominant nonsyndromic deafness that is characterized by progressive high-tone hearing loss and has material basis in variation in the chromosome region 1q21-q23.
Identifier: DOID:0110591
Synonyms: autosomal dominant deafness 7; AUTOSOMAL DOMINANT NONSYNDROMIC HEARING LOSS 7; DFNA7; LMX1A-RELATED CONDITION; LMX1A-RELATED DISORDERS
Parent terms: is a autosomal dominant nonsyndromic deafness
